Organism: Homo sapiens
Source: miEAA, NPInter mature

microRNAs (64):
- hsa-miR-376a-5p
- hsa-miR-513a-3p
- hsa-miR-944
- hsa-miR-16-1-3p
- hsa-miR-2115-3p
- hsa-miR-21-3p
- hsa-miR-9-3p
- hsa-miR-518a-3p
- hsa-miR-4275
- hsa-miR-4465
- hsa-miR-323a-3p
- hsa-miR-584-5p
- hsa-miR-1290
- hsa-miR-548c-3p
- hsa-miR-33a-3p
- hsa-miR-361-3p
- hsa-miR-4257
- hsa-miR-548b-3p
- hsa-miR-190a-5p
- hsa-miR-595
- hsa-miR-144-3p
- hsa-miR-1243
- hsa-miR-590-3p
- hsa-miR-606
- hsa-miR-4307
- hsa-miR-142-3p
- hsa-miR-19a-3p
- hsa-miR-30b-3p
- hsa-miR-548w
- hsa-miR-548a-5p
- hsa-miR-548h-5p
- hsa-miR-377-3p
- hsa-miR-382-3p
- hsa-miR-190b-5p
- hsa-miR-3120-3p
- hsa-miR-588
- hsa-miR-192-3p
- hsa-miR-320c
- hsa-miR-548i
- hsa-miR-559
- hsa-miR-493-3p
- hsa-miR-320a-3p
- hsa-miR-877-3p
- hsa-miR-26a-2-3p
- hsa-miR-520g-3p
- hsa-miR-548d-3p
- hsa-miR-203a-3p
- hsa-miR-767-3p
- hsa-miR-320b
- hsa-miR-545-3p
- hsa-miR-26b-3p
- hsa-miR-4271
- hsa-miR-527
- hsa-miR-32-3p
- hsa-miR-320d
- hsa-miR-592
- hsa-miR-548o-3p
- hsa-miR-624-3p
- hsa-miR-1323
- hsa-miR-19b-1-5p
- hsa-miR-548j-5p
- hsa-miR-548n
- hsa-miR-1297
- hsa-miR-520h

microRNA set: TMEM106B
